DNAH7 (Homo sapiens): relations recorded in MSigDB transcription factor motif sets

DNAH7 has its expression controlled by FOXO4; MIF; PITX2; POU2F1; POU3F2; RFX1.